# CDC5L (cell division cycle 5 like)

Organism: Homo sapiens
Source: ChEA3 tissue library, retina
Content: genes co-expressed with the factor in samples of this tissue

Co-expressed genes (300):
NUF2, SCAND3, SNRNP48, FANCL, DEK, GMNN, GAPDHP63, RP6-218J18.2, NUP107, CEBPZ, CENPQ, HSP90B2P, RPL4P3, HSPA8P14, RP1-136J15.5, HSP90AA6P, PGK1P2, MSH6, NEK2, XPO1, RPL12P1, NUDCD1, UBE2T, TPRKB, BORA,
NSL1, CENPF, ARL6IP6, CENPH, ABCB10, GPN1, CCT5P1, RLIG1, PRIM2, CDCA7, TEX30, CENPU, RPP30, MAGOHB, DERA, MAD2L1, RP1-146I3.1, MND1, KIAA1586, RFC5, SLC25A5P8, RPL4P4, DBF4, RP11-307I14.2, RPS3AP4,
NUP54, RFC3, POTEKP, CENPK, RP3-486I3.4, RAD51AP1, ALDOAP2, CDC25C, HMGB2, LRRC40, MCMBP, RUMY1, TTK, MCM3, RP11-388B24.4, NOP58, MED30, CHAC2, MEMO1, PARPBP, UMPS, PNPT1, TNPO1P2, CHEK1, LSM5,
MTREX, NCAPG, BLTP3A, ARMC1, GAPDHP44, PEBP1P2, CDK5P1, ASPM, KNTC1, CEP57, NSMCE4A, CIP2A, RRP15, THUMPD2, RUMY4, CTD-2122P11.1, PBK, MTRNR2L3, DTL, CKAP2, DNAJC9, TMA16, HELLS, RPL7AP11, RP4-803A2.1,
CTB-158E9.2, HSPA14, UBE2NL, ARHGAP19, ARPC3P2, RPSAP43, CCNB2, BLM, DUSP12, RPL10L, PLK4, CSNK1A1L, DUS4L, PGAM1P6, TRMT61B, RPS4XP17, TAF1B, WDR43, SRSF7, UBBP1, FANCI, ZFYVE9P1, XRCC5, POLD3, RPS3AP22,
EXOSC8, LBR, RPL6P2, PAK1IP1, EEF1AKMT2, IPO7, IPO11, YWHAZP4, TRIM59, NPM1P37, NOC3L, GINS2, PTTG1, POLE2, HNRNPLL, ILF2, RP11-1012A1.7, RPS7P6, AGPAT5, TAF1A, CKS2, CENPA, FAM204A, TSN, FAM216A,
TMPO, EEF1A1P10, SEPTIN7P7, NDUFAF7, OTUD6B, NPM1P49, GPD2, ACP1, RP11-22B23.1, WRN, MIS18BP1, MZT1, CSTF3, PTMAP2, EED, UBBP4, NUP205, AC092170.1, ORC5, CCNA2, RPSAP31, ENTR1P2, DDX12P, IPO7P2, ZC3H15,
RP11-759L5.2, AC097711.1, FRG1, ITGB3BP, RP11-347C18.1, RPS14P8, TFAM, GTF3C3, PRIM1, DHX57, SMC4, BAZ1B, CCNE2, ZWILCH, CNOT9, TFB2M, HNRNPKP1, NUP153, NEIL3, ATP5MC2P1, MTBP, RP4-570O12.2, CCDC18, SGO2, CCDC77,
CENPO, CCNB1, HNRNPR, PRC1, MCM7, KCNT2, NPM1P5, DNA2, BRCA2, KIF18A, HNRNPA1P43, COA1, SMIM15, RPL23AP52, MSH2, TFB1M, ERCC8, WDHD1, NOL10, MRE11, NVL, INTS7, G2E3, RP11-829H16.2, RPAP3,
WDFY2, DHFR, RP11-771F20.1, CNOT7P1, FAR1, KIFC1, ZNF729, GATC, HMMR, KIF14, ZNF680P1, NPM1P8, SKA3, DHX9P1, GAPDHP65, DHX15, KNSTRN, RIOK1, AC068137.13, ARL6IP1P1, TAF5L, PPP2CA, DDIAS, RPSAP6, CNOT10,
GSTCD, DCUN1D5, NDC80, CDC25A, NUP37, FANCE, MCM4, PLRG1, AC104651.2, SNRNP40, NUP35, PRIMPOL, RPL17P25, CDC23, PGAM1P2, RP11-543B16.2, PRMT3, GCFC2, CCT8P1, RFC4, AC026271.5, KIF15, BRAP, FBXO43, CHUK,
HMGB1, ATL2, CPAP, RP11-6K23.1, H2AZ1, RP11-329A14.2, RP11-382N13.3, TMSB4XP4, EXOSC9, TRA2B, PSMD8P1, RP11-51O6.1, CTC-512J14.7, CTD-2061E19.1, IPO9, TUBA1B, RAN, ZDHHC13, MOB4, CCT5P2, KRT8P15, GNL3, RP11-315D16.2, MRPL19, TMEFF2
